ZC3H12B (Homo sapiens): relations recorded in curated interaction databases

ZC3H12B interacts with FMR1 (IntAct) [PMID 31413325]; IER3 (BioGRID) [PMID 30988100]; IL6 (BioGRID) [PMID 30988100]; PSMD14 (BioGRID) [PMID 30745168].